Disease: developmental and epileptic encephalopathy 19
Species: Danio rerio
Database: Alliance of Genome Resources disease annotations
Description: A developmental and epileptic encephalopathy characterized by onset of seizures in the first year of life and mild to moderate impaired intellectual development that has material basis in heterozygous mutation in the GABRA1 gene on chromosome 5q34.
Identifier: DOID:0080431
Synonyms: DEE19; early infantile epileptic encephalopathy 19; EIEE19
Parent terms: is a early infantile epileptic encephalopathy; is a autosomal dominant disease; is a developmental and epileptic encephalopathy
Evidence codes: IEA electronic annotation

Associated genes (1):
- gabra1 (gamma-aminobutyric acid type A receptor subunit alpha1): implicated via orthology, IEA based on GABRA1 (Hsa)
